Relations of Homo sapiens DMRTC2 in curated interaction databases, through Pathway Commons

DMRTC2 interacts with IRF9 (IntAct/BioGRID) [PMID 20211142]; TXNRD1 (IntAct/BioGRID) [PMID 21988832].